Set: regulation of epithelial cell migration (GO:0010632)
Species: Drosophila melanogaster
Database: FlyEnrichr library GO Biological Process GeneRIF
Set type: genes linked to the term through PubMed papers that mention both

Genes (23):
- scaf (scarface)
- ena (enabled)
- shg (shotgun)
- sdt (stardust)
- Abl (Abl tyrosine kinase)
- Stat92E (Signal-transducer and activator of transcription protein at 92E)
- Rac1 (Rac1)
- Egfr (Epidermal growth factor receptor)
- Tlk (Tousled-like kinase)
- bsk (basket)
- Trl (Trithorax-like)
- crb (crumbs)
- rib (ribbon)
- ban
- if (inflated)
- fra (frazzled)
- tei (teiresias)
- scb (scab)
- tsr (twinstar)
- dpp (decapentaplegic)
- Prp19 (Pre-RNA processing factor 19)
- hop (hopscotch)
- Rox8 (Rox8)
